Organism: Homo sapiens
Source: miEAA, miRPathDB GO Cellular component mature

microRNAs (1):
- hsa-miR-29a-3p

microRNA set: protein complex involved in cell adhesion
